Organism: Mus musculus (genes given as human orthologs)
Source: Harmonizome dataset MPO Gene-Phenotype Associations
Set type: phenotype
Association: gene-phenotype associations from phenotyping studies of knockout mice
Measurement: association by various assays depending on phenotype

Genes (77):
ACVRL1, ADGRA2, APAF1, ASPA, ASPM, ATR, BCOR, BNC2, BRWD3, CASK, CHRD, COL2A1, CSK, CTNNB1, DCTN5, DKK1, DYRK1A, ENG, EYA1, FGFR3, FRS2, GLI2, HES1, HESX1, HSD17B2,
HUWE1, HYDIN, ITGAV, KIF14, KIF20B, KLF2, LAMA5, LIAS, LMNB1, MAP3K3, MAP3K7, MARCKS, MCPH1, MED1, MESP1, MTHFD1L, NELL1, NF1, NFIX, NIPBL, OTULIN, OTX2, PAH, PDS5B, PEX2,
PGAP1, PGAP3, PRICKLE1, PRRX1, PTEN, PTPRJ, RPS6KA6, RYK, SATB2, SFN, SHH, SLC25A19, SLC6A4, SMAD2, SMARCA1, SMARCA4, SOCS7, SPAG6, SSBP3, SUFU, TCOF1, TGIF1, TMEM67, TTN, XPNPEP1,
ZIC2, ZIC5

Gene list: abnormal head size
anomaly in the average size of the portion of the body containing the brain and organs of sight, hearing, taste, and smell (Mammalian Phenotype Ontology, MP_0011496)
Link: http://www.informatics.jax.org/searches/Phat.cgi?id=MP:0011496
